Organism: Homo sapiens
Source: Harmonizome dataset GO Molecular Function Annotations
Set type: molecular function
Association: gene-molecular function associations from curated gene annotations
Measurement: association by literature curation

Genes (1057):
ZNF263, SNAI1, RCAN1, POU2F3, ESX1, TCFL5, ZNF334, FOXN1, NHLH1, SNAI3, NRL, SCML1, ETS2, ZNF45, NR4A3, STAT4, ZXDC, TBX6, ZNF71, GFI1, ZNF41, RELB, TBX10, ZSCAN31, FOSL2,
CEBPA, ZNF780B, ZNF117, HOXC11, HAND1, SLC2A4RG, ZBTB16, AR, PAX5, OVOL1, CREB3L1, ZNF74, NACC2, ZSCAN23, GATA4, GBX2, RAX, ZNF121, TBX18, ZSCAN5A, LMO4, KDM1A, MYNN, ARID3B, MESP2,
KLF7, SPEN, SOX13, LMX1B, NKX2-1, ST18, LHX1, POU2F1, REST, NEUROG1, YY1, PRDM1, FOXG1, NFYA, EGR2, SMAD2, MAFB, TAF6, CREB3L2, CBFA2T2, PRRX2, BTG2, ZNF879, AEBP2, TFAP2B,
NR0B2, ZSCAN5B, ZNF281, ZNF322, MAFG, AEBP1, ZNF19, NKX3-2, TCF7L1, MTA3, NEUROD2, LEF1, ZNF880, NKX2-2, ZSCAN4, HSF5, E2F7, ZKSCAN5, ZNF256, CC2D1A, PAXBP1, MYC, TGIF1, SRF, TEAD3,
ZKSCAN8, RFX1, ZNF213, ETS1, ZNF268, ZNF518A, TARDBP, EOMES, ZNF607, NR1H4, HCFC1, BHLHE41, FOXF1, TCF3, ZIC2, GLIS3, BHLHE22, CNBP, BUD31, NFYC, FOXR2, ZSCAN9, TEAD1, POU6F1, RXRA,
OVOL2, SREBF2, ZNF841, ZNF224, TFAP2A, PGBD1, NFATC2, RBPJL, XBP1, SOX15, ZNF429, ZNF85, SALL1, VAX2, TEAD2, HEY1, KAT7, NKX2-6, SP2, HSF2, FOXA1, RFXAP, PBX2, YBX3, ZNF229,
ZNF415, RFXANK, E2F3, ZNF616, ZNF432, CTNNB1, ATF6B, FOXJ3, MRTFB, HOXA2, IKZF4, ZNF600, ZKSCAN4, NEUROD1, SOX9, GLI1, NFKB1, ZNF397, STAT1, MITF, EBF1, GAS7, ATF1, CEBPG, HOXB6,
ELF1, NR6A1, MEF2A, BMAL1, ARID4A, FOXE3, TFAP4, MSRB2, ZNF461, FOXD4L5, ZNF639, KMT2B, GLIS1, ZFP36L1, TFAM, PAX6, DMBX1, DMRT2, TSC22D4, CTCFL, SIM1, ZNF501, ZFP1, PAX4, FOXD4,
GPBP1L1, HOXB5, HIC1, ZNF165, ZSCAN29, POU3F2, KDM5A, TBX22, HIF1A, NKX6-2, NR1D2, YLPM1, ETV4, BATF3, ZNF518B, MYBL2, GATA3, TBX2, KLF1, RFX2, ATF7, LHX6, STAT6, NRF1, TCF21,
SP1, ZBTB48, KLF9, RFX8, ZNF317, SPZ1, FOXN2, ZBTB38, HSF1, SMAD5, HOXC8, TLE4, TWIST1, PRDM5, ZNF33B, CEBPZ, IRF8, PLAGL1, ZNF134, HLF, CSRNP3, ZHX1, NFIB, PHTF1, ZNF239,
ZNF2, CREB5, ZNF493, CREBBP, BATF, SOX4, ZKSCAN7, ZNF444, NR5A2, HEYL, SMAD6, ZSCAN16, GRHL2, EHF, DRAP1, ZNF484, ZKSCAN3, SMAD9, NCOR1, POU4F3, ZNF133, RERE, HNF1A, GRHL1, E2F1,
ZNF528, NFXL1, HOXD8, TFCP2, SIX2, HMGA2, SMAD4, NR4A1, HOXA3, CREB3L3, MBD1, ZXDA, MYF6, HOXD10, STAT5B, ZNF514, AKNA, ZNF132, AHCTF1, PAX7, ARNT, TAF10, ZNF24, PGR, ZNF274,
ID3, NFIA, SOX17, ZNF454, RFX5, CARF, DBP, REL, ZSCAN22, NFIX, HOXA7, NFAT5, IRF4, ZFP30, FOXJ1, GLMP, FOXP2, PAX2, STAT5A, TAF4, ZNF30, SOX5, GATA5, TCF15, IRF9,
BSX, GLI3, CREBL2, ZNF146, TP63, MYOCD, FOXO1, ZFP90, YEATS4, ZBTB18, ZGLP1, NKX2-5, OTX2, TMEM229A, MTA2, CSRNP2, ZNF283, CHCHD3, ZNF490, AIRE, NKX6-1, E2F6, PTTG1, ZNF681, ZSCAN1,
IKZF3, ATF4, NANOG, ESRRG, CUX1, SLC26A3, ZNF629, SOX21, MYBL1, ZNF445, FOXB1, FOXP1, E4F1, TFAP2D, MNX1, ZNF577, SCML2, FOXC1, MLXIPL, EPAS1, MSX2, TRERF1, ZNF174, ECSIT, DLX4,
SNAPC2, KLF11, BCL11B, HMGB2, BCL6, BARHL2, MZF1, PRDM2, HAND2, GTF2H4, VSX1, DLX5, LZTS1, PLSCR1, ZNF585B, ZNF780A, MEIS2, MEIS3, RORA, SPIC, TBX1, TAF7, ZBTB4, TRIM25, TCF12,
ZNF668, ZNF14, MESP1, MKX, ENO1, ZNF573, CTCF, BCL11A, ZIC5, FBXW7, EGR4, RFX7, MMP14, FOXA3, NFATC3, CIRSR, TADA3, SOX3, KLF16, EGR1, ZNF138, IRF7, ZNF302, TFE3, CC2D1B,
ZNF217, ZNF43, SCRT1, ZSCAN26, POU3F1, ELK3, ZNF227, RXRG, NKX3-1, UBN1, CBFA2T3, IRF6, ZNF814, BMPR1A, RUNX1T1, TBX4, RFX3, E2F4, TRIM28, POU5F1B, ZNF157, ZFP42, ZFPM1, SOX12, RREB1,
ESR2, OVOL3, SMAD3, TCF7, MAZ, NEUROD6, SIX3, TRIM22, MYPOP, FOXL1, ZNF770, KLF15, BHLHE40, PITX1, ARNT2, RUNX1, MSGN1, BMAL2, CBFB, MECP2, RFX4, FOXF2, HMG20A, ZGPAT, PAX8,
JUN, RHOXF1, NR2F1, NOCT, ARID5B, AATF, SUPT6H, LCOR, SIN3A, RUNX2, ONECUT2, ZNF391, MECOM, MYOD1, ZNF182, DLX3, RCOR2, ZNF16, EDF1, FOXM1, MEF2D, KLF10, EAF2, ETV6, ZNF628,
CREBRF, NR2E1, CDX2, FOXK2, SIX4, ZFP69B, ZNF536, ERG, HOXB7, HES6, SCAND1, SOX11, CRX, NFYB, HIF3A, MSX1, KLF3, ETV3, ZSCAN25, DDIT3, VDR, HHEX, MAFK, ZBTB35, HR,
ZNF623, ZNF350, POU3F4, LBX1, ONECUT1, ZNF354A, DMTF1, GLI2, IRF5, GPER1, ELF4, HOXA5, HOXA6, ZNF488, RELA, SP140, NOTCH1, ZNF92, FOXA2, MEF2C, NR2E3, ALX4, TFEB, ZNF789, NOBOX,
ESRRA, ZFP37, ZFP3, IRF1, SCRT2, ZNF286B, CTBP1, TAF12, AFF1, WT1, TSC22D3, ZFP28, IKZF1, NR2F2, RARA, THRA, TAF13, HOXC6, LMO2, HEY2, CNOT7, PAX3, FOXD4L3, ZNF219, HOXA10,
ZNF155, ZNF202, ZHX2, TAF5L, SOHLH1, ZSCAN32, GATA1, MYCN, ZNF630, HIRA, JDP2, RXRB, MLX, MYB, ZRANB2, HNRNPAB, CGGBP1, HOXC13, GATA6, ELF5, ZNF611, SIX6, NFE2L2, ZNF189, NR1H3,
TEF, ANKRD30A, ZNF232, CREM, ZNF33A, ZHX3, NFIL3, ZNF175, GATAD2A, MYRF, BARHL1, GLIS2, ZEB1, ZNF260, NKX2-8, ZNF235, POU5F2, RARB, GMEB1, ZNF546, CBL, ZNF287, FOXR1, FOXD4L1, ZNF354C,
PBX4, NR5A1, GATAD1, HELT, ZNF655, HDAC2, CEBPE, ZFP14, KLF2, ZFP2, ZKSCAN2, PPARG, ZNF207, ZSCAN21, USF1, ZNF808, RBPJ, FUBP1, SRY, BACH2, CDX1, TBX3, ZNF471, ZNF585A, TCEAL1,
TULP4, HOXA13, POU5F1, DMRT3, HNF4A, MAF, GZF1, FOXI3, DMRTB1, ZBTB17, ZNF140, FOXP4, ZNF665, NPAS4, SOX2, AFF4, TFDP2, ZNF37A, RNF4, ZNF83, GTF2H3, ESRRB, EGR3, FOSL1, ZIM3,
E2F8, DMRTC2, GSC2, ZFP82, SHOX, ZNF677, NR3C2, MED1, TBX19, CAPN15, SCMH1, ZBTB20, FOXO3, TFDP1, ZNF90, SOX6, PKNOX1, ETV1, ZC3H8, OTX1, ZSCAN18, ASCL2, GABPB1, HOXD3, FOXC2,
ZSCAN30, ZNF197, ELK4, ZNF615, ZNF605, NFATC1, ARX, ZNF544, TAL1, FOXD4L4, MTF1, FLI1, HOXC4, PTH, ZNF154, MEIS1, CREB3, ZSCAN20, HOMEZ, SCAND3, RFX6, GTF2IRD1, NFE2L3, NFX1, MLXIP,
ZNF565, ZNF383, FOXJ2, GLI4, ZNF81, ZFAT, ZBTB25, SOX8, KLF5, FOXP3, NFATC4, IRF2, ELF2, DLX6, ID1, FOXO4, LZTR1, ZNF446, EVX1, HDAC1, HOXB2, SP4, PTF1A, FOXS1, FOXL2,
RCOR1, ZNF790, ZNF35, MAFA, DDN, ZKSCAN1, ZIM2, TCF19, ZNF7, SNAPC4, SPI1, MEOX2, HES5, ZNF148, KMT2A, UBN2, TP73, E2F2, GPBP1, GABPA, MYOG, NR2C2, FOSB, SOX1, DLX2,
ATF5, ZNF23, BHLHA15, MNT, SPDEF, ZNF449, TAF4B, KLF4, MXD1, NR3C1, ZNF568, FOXE1, USF2, ZNF782, TCF4, ALX1, VAX1, MSL3, FOXK1, TFAP2C, TP53, ZNF699, SUB1, NFE2L1, NR1I2,
MLLT10, ATOH1, SATB1, BRD8, FOXN3, POU3F3, NFIC, THRB, GCFC2, TFEC, BARX1, TRPS1, SOX18, ASCL1, ZNF367, HOXC5, MYCL, HSF4, ETV7, CSRNP1, PITX3, UHRF1, HNF1B, MEOX1, MYF5,
REXO4, ZNF750, ZNF215, ZNF18, PROX1, ATF2, FOXQ1, PURB, ZNF226, MAX, HOXB8, TEAD4, NFKB2, ZNF234, GRHL3, BCL3, NR1D1, PBX3, MSC, ZNF436, ZNF75D, SOX14, SIM2, ETV5, FOXN4,
POU2F2, ATF3, PA2G4, CNOT8, DMRT1, CREBZF, OLIG2, MIXL1, SLC30A9, ERF, ZNF28, PHF5A, ZFHX3, KDM5B, NR4A2, PFDN1, JUNB, SKIL, UBP1, SREBF1, ZFPM2, ZNF606, BACH1, PHOX2A, INSM1,
BTAF1, MGA, MYT1L, NR0B1, TAF1B, SIX1, ELF3, FOXD2, FOXI1, FOXH1, HMGB1, BARX2, PEG3, ZNF267, TXK, ZIC3, FEV, CDX4, ZNF621, ESR1, KDM3A, RB1, GSX1, FOXD3, NPAS2,
SMAD1, FUBP3, L3MBTL4, NR2F6, TSC22D1, TBX20, ZSCAN2, TCF7L2, FOXI2, ZNF354B, CLOCK, HNF4G, GCM1, PLAGL2, IRF3, ZNF394, PBX1, PITX2, TBXT, HINFP, ETV3L, ZNF816, ZNF496, RARG, ZNF470,
TBX15, PLAG1, MYT1, TFAP2E, PHOX2B, CITED2, TFDP3, WNT5A, DMRTA2, E2F5, CEBPB, PHB1, CREB1, HES1, ZNF250, DMRTA1, PTGER3, ZNF292, BNC1, PCGF2, MTA1, PAX9, TSC22D2, KLF17, HOXB3,
ZFP36L2, ZNF420, ZNF205, ZNF500, ARID3A, ELK1, ZNF835, FOXB2, PURA, ZNF320, RORC, NR1I3, TAF5, KLF12, TFCP2L1, FOS, TADA2A, EN1, CEBPD, ONECUT3, RUNX3, ZNF345, YBX1, ZNF534, NR2C1,
SOX7, PPARA, ZNF93, HOXA4, STAT2, SOX10, ZNF624, ZNF311, ZSCAN10, ZNF641, POU1F1, GATAD2B, TBPL2, ZNF658, CREB3L4, FOXD1, NEUROG3, PDX1, JUND, SNAPC5, PPARD, ZIC1, POU4F1, ZNF483, TBX5,
ARHGAP35, FOXD4L6, L3MBTL1, ZNF300, ZNF26, HOXD13, ZNF726, ZNF571, ZNF135, SPIB, ZNF540, ZNF576, NFE2, TBR1, ZNF746, ZNF396, TRIM29, CITED1, ZNF286A, POU6F2, SNAI2, SP3, NPAS1, IFI16, STK16,
ZNF91, PCGF6, ATF6, GATA2, STAT3, AHR, VAV1, ZNF696, MAFF, HOXD4, BATF2, ETV2, TWIST2, POU4F2, ZNF251, NR1H2, HNRNPK, TCF25, PHF1, HOXD9, ZNF836, HOXB4, BLZF1, SMAD7, ZBTB14,
DACH1, SUPT4H1, GTF2I, MRTFA, TBX21, TBP, ZNF12

Set: nucleic acid binding transcription factor activity
Interacting selectively and non-covalently with a DNA or RNA sequence in order to modulate transcription. The transcription factor may or may not also interact selectively with a protein or macromolecular complex. (Gene Ontology, GO_0001071)
Link: http://amigo.geneontology.org/amigo/term/GO:0001071
